# positive regulation of centriole elongation

Organism: Bos taurus
Source: Gene Ontology annotations
Aspect: biological process
Evidence codes: IBA biological aspect of ancestor; IEA electronic annotation; ISS sequence or structural similarity

Any process that activates or increases the frequency, rate or extent of centriole elongation.

Genes annotated directly (2):
- CEP120 (centrosomal protein 120): involved in, ISS; IEA
- PPP1R35 (protein phosphatase 1 regulatory subunit 35): involved in, IBA; IEA; ISS

Genes annotated directly: involved in, IEA (4):
POC1B CEP295 CCDC15 VPS4B

Identifier: GO:1903724
Synonyms: up regulation of centriole elongation; up-regulation of centriole elongation; upregulation of centriole elongation
Parent terms: is a positive regulation of centriole replication; is a regulation of centriole elongation
Regulates: positively regulates centriole elongation
